GO term: laminin receptor activity
Species: Sus scrofa
Database: Gene Ontology annotations
Description: Combining with a laminin, a glycoprotein that constitutes the majority of proteins in the basement membrane, to initiate a change in cell activity.
Identifier: GO:0005055
Parent terms: is a cell adhesion mediator activity
Aspect: molecular function
Evidence codes: IBA biological aspect of ancestor; IEA electronic annotation; ISS sequence or structural similarity

Genes annotated directly (3):
- BCAM (basal cell adhesion molecule): enables, IEA
- RPSA (ribosomal protein SA): enables, IEA
- DAG1 (dystroglycan 1): enables, IBA; ISS
